# positive regulation of ERAD pathway

Organism: Macaca mulatta
Source: Gene Ontology annotations
Aspect: biological process
Evidence codes: IBA biological aspect of ancestor; IEA electronic annotation

Any process that activates or increases the frequency, rate or extent of ERAD pathway.

Genes annotated directly (4):
- A0A5F8ALB9: involved in, IBA
- ATXN3 (ataxin 3): involved in, IBA
- RNFT1 (ring finger protein, transmembrane 1): involved in, IBA; IEA
- TMEM259 (transmembrane protein 259): involved in, IBA; IEA

Genes annotated directly: involved in, IEA (12):
- BAG6 (BAG cochaperone 6)
- BCAP31 (B cell receptor associated protein 31)
- EDEM1 (ER degradation enhancing alpha-mannosidase like protein 1)
- EDEM2 (ER degradation enhancing alpha-mannosidase like protein 2)
- HERPUD1 (homocysteine inducible ER protein with ubiquitin like domain 1)
- RNFT2 (ring finger protein, transmembrane 2)
- SGTA (small glutamine rich tetratricopeptide repeat co-chaperone alpha)
- SIK2 (salt inducible kinase 2)
- TMX1 (thioredoxin related transmembrane protein 1)
- UBQLN1 (ubiquilin 1)
- UBQLN2 (ubiquilin 2)
- USP13 (ubiquitin specific peptidase 13)

Identifier: GO:1904294
Synonyms: positive regulation of endoplasmic reticulum-associated degradation; up regulation of endoplasmic reticulum-associated degradation; up regulation of ERAD pathway; up-regulation of endoplasmic reticulum-associated degradation; up-regulation of ERAD pathway; upregulation of endoplasmic reticulum-associated degradation
Parent terms: is a positive regulation of proteasomal protein catabolic process; is a regulation of ERAD pathway; is a positive regulation of response to endoplasmic reticulum stress
Regulates: positively regulates ERAD pathway
